# ZBTB6 (zinc finger and BTB domain containing 6)

Organism: Homo sapiens
Source: ChEA3 tissue library, fibroblast
Content: genes co-expressed with the factor in samples of this tissue

Co-expressed genes (300):
RP11-575G13.2, NUFIP2, MEX3C, PANK3, MED13, PDS5A, TRA2B, DDX6, ZNF24, RLIM, SMCHD1, HNRNPU, YOD1, TAOK1, FEM1B, SP3, DDX3X, SACS, PURB, HEATR1, RANBP2, CEP192, NCKAP1, XPO4, CTDSPL2,
FBXO45, TNPO1, TASOR2, ATM, MCL1, KLHL15, UHMK1, FBXO28, AHCTF1, BBS10, RNF169, PPP4R3B, RBM27, GNA13, FRYL, CDKN1B, CAND1, UBA2, MIER3, USP37, UBE3A, BRIP1, BACH1, IPO5, SLF2,
VCPIP1, NRAS, TOMM70, BLTP3B, RBM15, MTR, SEC24A, MIB1, NUP155, RC3H2, WAPL, IPO7, LRPPRC, MSL2, AGPS, CREBZF, RP11-578F21.1, KLHL9, ATP13A3, SOCS4, SLC30A1, NUP153, G3BP2, ARHGAP5, XPO1,
ZBTB33, CAPRIN1, TRIP12, PRKAA1, DNAJC10, PRKDC, PIK3C2A, ATR, HSPA13, ZDHHC20, ARFGEF2, LTN1, AK3P5, HAUS6, MED28P1, CLTC, CEP120, RBM12B, PRKD3, DYRK1A, ZKSCAN8, TFAM, RB1, BCLAF1, KIF5B,
EPC2, HECTD1, APPL1, RIF1, ARL5B, ARPP19, EIF4G2, CAB39, G3BP1, TOPBP1, ACAP2, RBM12, NSD3, TMED8, SRSF1, RLF, DDX21, LMBRD2, STAG1, SMAD5, CBX3, SMG1P1, MFAP3, PDE12, TRIM37,
ALMS1, RPRD1A, ASCC3, FBXW11, RTTN, OPA1, HIPK3, ZBED6, ICE1, KLHL11, SMG1P3, MTX3, YTHDF3, DHX9, SLC25A24, BRWD1, CD2AP, RP11-500G9.1, CUL3, DCAF16, PRP4K, YES1, PPP1CC, PIKFYVE, AFF4,
BMPR1A, ABCE1, AP1G1, BIRC6, SPCS3, SMG1, CSDE1, TIPARP, RANBP6, NUP205, BTBD1, RP11-392O18.2, PCNX1, THAP12, DHX15, NUP58, TWF1, SIRT1, ATF7IP, MRPS30, FGF2, PPP4R2, SRPK1, HNRNPK, HSPA8,
STRN, CLIC4, SCYL2, LARP4, AKAP11, NENFP1, FAM199X, YWHAG, PARGP1, DDX17, SLMAP, FBXL3, ZNF776, SMAD4, SELENOI, TNKS2, SNX32, ANAPC1, WDFY3, ATL2, LMAN1, DLG1, PPP1R15B, ZDBF2, SPRED1,
MTBP, TNKS, EXOC8, DDX18, CHML, TMPPE, RPS27P16, VIRMA, GSK3B, GFPT1, SETX, TOP2B, GAPVD1, FBXO30, PIK3R4, BRAF, POLR1B, SMARCA5, RALGAPA1, LNPEP, EXO1, NADK2, ANKRD50, CRKL, SP4,
TTC21B, ERBIN, PREPL, CNOT1, HAPSTR1, CERS6, ZNF770, LRBA, SLC2A3P4, PLOD2, CHM, ZNF460, DIS3, LATS1, RP11-635N19.2, MATR3, ZNF699, FRS2, RP11-96J15.1, SFMBT1, RNMT, TOMM20, FABP7P1, HIPK1, NRIP1,
BTAF1, ZNF507, HSPA14, USP9X, GPBP1, NPM1, POLA1, SMARCAD1, DMXL1, DST, PHF3, TMEM38B, OGFRL1, SLC4A1APP2, ZBTB11, ERI2, KNTC1, PIP5K1A, ZNF322, TRPM7, ZBTB37, PJA2, WDCP, NUP50, SPIRE1,
ZNF654, ETF1, WDHD1, DEK, HASPIN, CANX, CCDC117, SPAST, RELCH, PCM1, SOS2, NEDD4, RBM39, USP24, AC021106.1, BNIP3P24, TOP2A, CSNK2A1, NR1D2, PUS7L, XRCC5, TLK2, SSR3, U2SURP, TARS1
